Organism: Drosophila melanogaster
Source: Gene Ontology annotations
Aspect: cellular component
Evidence codes: IBA biological aspect of ancestor; IEA electronic annotation

Genes annotated directly (2):
- mms4 (Methyl methanesulfonate sensitivity 4): part of, IEA
- mus81 (mus81): part of, IBA; IEA

GO term: Holliday junction resolvase complex
An endodeoxyribonuclease complex that resolves the 4-way DNA intermediates of a Holliday junction into two separate duplex DNA molecules. Can be branch-migration associated.
Identifier: GO:0048476
Synonyms: resolvasome
Parent terms: is a endodeoxyribonuclease complex
